# TAL1-20566737-PRIMARY FETAL LIVER ERYTHROID CELLS-MOUSE

Organism: Mus musculus (genes given as human orthologs)
Source: Harmonizome dataset ChEA Transcription Factor Binding Site Profiles
Set type: transcription factor binding site profile
Association: gene-transcription factor binding site profile associations from low-throughput or high-throughput transcription factor functional studies
Measurement: association by data aggregation

Genes (1792):
AACS, ABCA1, ABCB10, ABCB4, ABCB6, ABCB9, ABCC1, ABCC4, ABCG1, ABCG2, ABCG4, ABI1, ABI3, ABTB1, ACAA2, ACCSL, ACER3, ACKR1, ACKR3, ACP5, ACSS1, ACSS2, ACTB, ACTG1, ACTL6A,
ACVR1B, ACVRL1, ADAMTSL1, ADAMTSL5, ADCK2, ADCY7, ADD1, ADD2, ADD3, ADGRE5, ADGRF1, ADGRG1, ADGRG2, ADGRG3, ADGRG5, ADISSP, ADK, ADM, ADORA3, ADPGK, ADRA2A, ADRB2, ADSS1, AFF3, AFG2A,
AFG3L2, AFTPH, AGFG1, AGO2, AGPAT4, AGRN, AHCTF1, AHDC1, AHI1, AHNAK, AICDA, AIRN, AK5, AK8, AKAP6, AKT1, AKT2, AKTIP, ALAD, ALAS2, ALDH18A1, ALDH4A1, ALG2, ALKBH4, ALKBH8,
ALOX5AP, ALPL, AMD1P2, AMPD3, ANGEL1, ANGPT1, ANKH, ANKHD1, ANKRA2, ANKRD11, ANKRD13A, ANKRD26, ANKRD27, ANKRD40, ANKRD6, ANKRD61, ANO6, ANP32A, ANXA11, AP1M1, AP1M2, AP1S3, AP2A2, AP5S1, APOA1,
APOBEC3B, AQP1, AQP11, AQP3, AQP4, AQP8, AQP9, ARF5, ARFGAP3, ARHGAP15, ARHGAP21, ARHGAP25, ARHGAP45, ARHGAP6, ARHGEF10L, ARHGEF12, ARHGEF28, ARHGEF37, ARID1B, ARK2N, ARL3, ARL4A, ARL6IP1, ARMC2, ARRB1,
ARRDC2, ARRDC3, ARSG, ARVCF, AS3MT, ASAH1, ASAH2, ASAP1, ASB1, ASB17, ASB6, ASF1A, ASIC4, ASNS, ASPRV1, ATG14, ATG4D, ATG7, ATMIN, ATP13A2, ATP1A1, ATP1A2, ATP1B1, ATP2A3, ATP2B1,
ATP2B4, ATP5IF1, ATP5MJ, ATP6V0A1, ATP8B3, ATXN1, ATXN2L, ATXN7L1, AZIN1, B4GALNT1, B4GALNT4, B4GALT1, B4GALT5, B9D2, BAAT, BACH1, BAHD1, BAIAP2L2, BANP, BAP1, BAZ2A, BBC3, BCAS3, BCL11A, BCL2L11,
BCL2L13, BCLAF1, BCOR, BDH1, BIN3, BIRC3, BIRC5, BLM, BLOC1S4, BLTP3A, BLTP3B, BLVRA, BLVRB, BMP2, BMP2K, BMP4, BMPR1A, BNIP3L, BOD1, BOLA3, BORA, BRD2, BRD7, BRPF3, BSG,
BTAF1, BTG1, BTG2, BZW1, C11orf91, C12orf57, C1GALT1, C1orf21, C1orf52, C1QTNF9, C2CD2, C3orf18, C5orf52, C6orf62, C9orf50, CA2, CAB39, CABYR, CACNA2D2, CALHM2, CALM1, CAMK1G, CAMK2B, CAMTA1, CAND1,
CAPN15, CAPN3, CAPN5, CAPZB, CARHSP1, CARTPT, CASP12, CAT, CBFA2T3, CBX6, CBX7, CCDC12, CCDC186, CCDC80, CCDC88C, CCL22, CCND3, CCNE1, CCNJ, CCNL1, CCNT2, CCR1, CCR5, CCR9, CD226,
CD24, CD34, CD44, CD47, CD55, CD59, CD9, CDC42EP2, CDC42EP3, CDC42EP4, CDC6, CDCP1, CDK12, CDK13, CDK17, CDK20, CDK5RAP3, CDKL1, CDS2, CDT1, CECR2, CELA1, CELA3A, CENPU, CEP164,
CEP20, CEP55, CEP68, CEP70, CERCAM, CERS2, CFAP298, CFAP418, CGN, CHCHD3, CHD3, CHN1, CHRM1, CHRNE, CHST1, CHST11, CHST14, CHST15, CHSY1, CIBAR2, CIMAP1B, CIMAP2, CIRBP, CIROZ, CISD2,
CISH, CITED2, CITED4, CLASRP, CLDN10, CLDN15, CLDN3, CLEC4E, CLIC4, CLIP3, CLPB, CLTA, CLTC, CLVS1, CMAS, CMPK2, CMTR1, CNIH3, CNNM2, CNOT2, CNR1, COG1, COL18A1, COL19A1, COL4A3,
COLQ, COMMD7, COMT, COMTD1, COPS7B, COQ2, CORO6, COX4I2, COX8BP, COXFA4, CPNE7, CPOX, CPT1A, CR2, CRACR2A, CRADD, CREB3L1, CREG1, CREG2, CREM, CRIP2, CRLF3, CRTAM, CRTC3, CRY2,
CRYBA4, CRYBG1, CSF2RB, CSF2RBP1, CSK, CTBP1, CTDP1, CTRB1, CTSB, CTSF, CTTN, CTTNBP2, CUL4A, CUL5, CUX1, CX3CL1, CXCR5, CYP26B1, CYP4A11, CYRIA, CYRIB, CYTH3, DAAM1, DAB2IP, DAPK1,
DAPK2, DAPP1, DARS1, DCAF12, DCLK2, DCTN6, DDAH2, DDC, DDHD1, DDIT3, DDIT4, DDX19A, DDX23, DDX41, DDX5, DDX50, DENND1A, DEPDC1B, DERL1, DGKZ, DHRS3, DHRS4, DHX8, DIAPH1, DIPK1A,
DISC1, DLG1, DLGAP4, DMRTA1, DMTN, DNAJA4, DNAJB1, DNAJB12, DNAJB2, DNAJB4, DNAJB8, DNAJB9, DNAJC11, DNM2, DOCK2, DRC8, DSCAM, DSN1, DUSP1, DUSP4, DUSP5, DUSP8, DYNC1H1, DYNC2I2, DYNLT2B,
E2F4, EAF1, EAPP, ECHDC3, EDAR, EEF1A1, EEF1E1, EFCAB3, EFL1, EFNB2, EGFL8, EGLN1, EGLN3, EGR1, EHD1, EHHADH, EHMT1, EIF1, EIF3H, EIF4A3, EIF4G1, EIF4G2, EIF4G3, EIF5, EIF5A,
EIPR1, ELAC2, ELMO1, ELOF1, EMC9, EMILIN2, ENC1, ENTPD4, EPB42, EPHA8, EPM2A, EPRS1, ERAL1, ERF, ERG, ERGIC3, ERI2, ERMAP, ERMARD, ERN1, ERP27, ERVFRD-1, ESYT2, EXT1, EXTL3,
EZH1, F2, F2R, F2RL2, FA2H, FADS3, FAHD1, FAM110A, FAM110C, FAM117A, FAM133B, FAM13B, FAM162A, FAM20B, FAM220A, FAM241A, FAM3C, FAM53A, FAM53B, FAM91A1, FARS2, FAT1, FBH1, FBXL22, FBXO11,
FBXO2, FBXO3, FBXO48, FBXW5, FBXW7, FCN1, FDFT1, FECH, FEM1A, FEM1C, FEN1, FERMT3, FEZ2, FGD3, FGD6, FGF2, FHDC1, FHIT, FHL1, FIG4, FIGNL1, FLI1, FLT1, FOS, FOSB,
FOXB2, FOXO3, FRAT1, FRS2, FRYL, FTH1, FUCA2, FURIN, FUS, G3BP1, GABBR2, GADD45A, GADD45G, GALNT10, GALNT17, GALNT2, GALNT6, GALR1, GAN, GAPDH, GAREM1, GARRE1, GAS5, GASK1B, GATA1,
GATA2, GATAD2A, GCLC, GCLM, GCNT1, GDA, GDF1, GEM, GET4, GFAP, GFI1B, GFPT1, GGA2, GGTA1P, GHRHR, GINS2, GIPC1, GLIPR2, GLIS1, GLRX, GLRX5, GMPR, GNA12, GNAI2, GNAS,
GNAT2, GNG2, GOLPH3, GP5, GPBP1, GPC4, GPC5, GPR139, GPR146, GPR153, GPR155, GPR157, GPR37L1, GPR6, GPR68, GPSM1, GPSM2, GRAMD1C, GRAMD4, GRAP2, GRB10, GRB2, GRIK3, GRINA, GRK6,
GRTP1, GSDMA, GSDMC, GSDME, GSE1, GSK3A, GSKIP, GSTM5, GTF2A1, GTF2F1, GTF3C4, GTF3C5, GTF3C6, GTPBP1, GTPBP2, GTPBP4, GUCY2GP, GYPA, GYPC, GYS1, H1-1, H1-2, H2AC11, H2AC12, H2AC13,
H2AC14, H2AC15, H2AC4, H2AC6, H2AC7, H2AX, H2BC12, H2BC13, H2BC14, H2BC15, H2BC3, H2BC4, H2BC6, H2BC7, H3-3A, H3-3B, H3C1, H3C10, H3C11, H3C3, H3C4, H3C6, H3C8, H4C1, H4C12,
H4C14, H4C3, H4C4, H4C8, HAAO, HADH, HAGH, HAND1, HAND2, HBG2, HBP1, HBS1L, HCN2, HDAC11, HDDC3, HEBP1, HECTD1, HECW1, HEMGN, HERPUD2, HES1, HGFAC, HGS, HIC2, HIPK2,
HIVEP1, HJV, HK1, HLA-A, HLX, HMBS, HMCN1, HMGA2, HMGB1, HNF4G, HNRNPA2B1, HNRNPAB, HNRNPF, HNRNPH1, HOMER1, HOMER3, HOPX, HP1BP3, HPD, HPF1, HS1BP3, HS3ST3A1, HSBP1, HSP90AA1, HSP90B1,
HSPA12B, HSPA4, HSPA5, HSPB1, HTR2A, HTR5BP, HTR6, HYAL2, HYOU1, IBA57, ICAM2, IDH2, IDI2, IER2, IER5, IER5L, IFFO1, IFIT1, IFNAR2, IFNG, IFNGR2, IFRD1, IFRD2, IFT57, IGF1R,
IGFLR1, IGSF3, IKZF1, IKZF2, IL10RA, IL17B, IL1R2, IL1RAP, IL36R, IL6, IL9R, ILK, IMPDH2, INAFM1, INCENP, ING1, INKA2, INO80C, INPP5B, INPP5D, INPP5F, INSIG1, INSM1, INTS14, INTS6,
IP6K3, IPO11, IPO5, IQGAP2, IQSEC1, IRAG1, IRF2BPL, IRGM, IRS2, IRX2, ISG20, ISLR2, ISOC2, ITGA2B, ITGA4, ITGAL, ITGB2, ITGB7, ITM2B, ITPR2, ITSN1, IVNS1ABP, JAK1, JARID2, JPH2,
JPT2, JSRP1, JUN, KANK1, KAT2A, KAT2B, KATNAL1, KAZALD1, KCNAB3, KCNB1, KCNE1, KCNG3, KCNN3, KCNN4, KCTD10, KCTD3, KCTD7, KDM2B, KDM3A, KDM3B, KDM7A, KDM8, KDR, KEL, KGD4,
KIF20B, KIF2A, KIF5B, KIT, KLF1, KLF10, KLF11, KLF12, KLF13, KLF16, KLF5, KLF6, KLF7, KLF9, KLHDC2, KLHL22, KLHL25, KLHL7, KLRB1, KMT5C, KPNA1, KPNB1, KRAS, KSR1, LACC1,
LAMA5, LAMP1, LAMTOR3, LAPTM4A, LARP1B, LARP4, LAT, LCOR, LCP2, LDB1, LDHD, LDLR, LDLRAP1, LDOC1, LEO1, LEPROT, LGALS3BP, LGMN, LIF, LIMD2, LIN54, LIPC, LMBR1, LMNA, LMTK2,
LPCAT1, LPIN2, LPL, LRIG1, LRP11, LRRC20, LRRC25, LRRC8B, LRRC8C, LSS, LTBP1, LY86, LYL1, LYPD4, LYST, LYVE1, LZTFL1, LZTS1, MACF1, MACROD1, MAEA, MALAT1, MAN1A1, MANBAL, MAP2K2,
MAP2K3, MAP3K20, MAP3K3, MAP3K6, MAPK14, MAPK6, MAPKAPK2, MAPKAPK3, MAPRE1, MAPRE3, MAPT, MARK2, MAT2A, MAVS, MAX, MBD2, MBNL1, MBOAT2, MC1R, MC3R, MCL1, MCM4, MDC1, ME2, MED13L,
MED6, MEF2C, MEGF10, MEGF11, MFF, MFSD12, MFSD2B, MGARP, MGLL, MGST2, MGST3, MIA2, MICAL3, MID1, MIMS1, MIMS2, MINDY3, MINDY4, MINPP1, MKNK1, MKNK2, MLEC, MN1, MNT, MOB1A,
MOB1B, MON1B, MORC3, MORN1, MPP2, MPST, MRC2, MRPL1, MRPL11, MRPL34, MRPL37, MRPL52, MRPL9, MRTFA, MRTO4, MSANTD1, MSH6, MSI2, MSMB, MST1, MTA2, MTA3, MTAP, MTF1, MTHFR,
MTMR12, MTSS1, MUC13, MVB12B, MXD4, MXI1, MYBBP1A, MYC, MYL9, MYO10, MYO18A, MYO3A, MYO3B, MYO5C, N4BP2, N4BP2L1, NABP1, NACC2, NAGS, NANP, NAPEPLD, NAPRT, NARF, NARS1, NAT10,
NAV2, NBL1, NCAPD3, NCEH1, NCK1, NCK2, NCKAP5, NCOR1, NDEL1, NDFIP1, NDST2, NDUFA13, NDUFS5, NECAP2, NEDD4, NEDD4L, NEK2, NEK5, NEK6, NEURL3, NFE2L2, NFIA, NFX1, NFYA, NFYC,
NHSL3, NINJ1, NINJ2, NINL, NIPAL2, NISCH, NKX6-2, NMNAT3, NNMT, NNT, NODAL, NOL4L, NOL6, NOP14, NOP56, NOS1AP, NOTCH2, NOTCH3, NOXA1, NPEPPS, NPHP4, NPRL3, NPTN, NPVF, NR1D2,
NRF1, NRIP1, NRIP3, NRN1, NRP2, NRXN3, NSD3, NSL1, NSMCE1, NT5C2, NT5C3A, NT5DC3, NTN4, NUBP2, NUCLEOLIN, NUDT2, NUP153, NUP160, NVL, NXPH1, NYX, OAT, ODC1, OGFRL1, OLFM1,
OLFM2, OPA3, OPN4, OPTC, OR51M1, OR6K2, ORAI1, ORAI3, ORM2, ORMDL3, OTOP3, OTUD5, OTX1, P2RX7, P2RY14, P2RY2, P4HA1, P4HA2, P4HB, PABIR1, PABPN1L, PACS1, PADI1, PAIP2B, PANK1,
PANK4, PAPOLA, PAQR6, PAQR9, PARP16, PARVB, PAX2, PAX8, PAXIP1, PBX1, PC, PCBP3, PCCB, PCED1B, PCK1, PCSK9, PCYT1B, PDCD4, PDE4A, PDGFB, PDHA2, PDIA2, PDIA3, PDIK1L, PDK1,
PDP1, PDZK1, PEX5, PF4, PFKP, PFN3, PGA5, PGBDF, PGLS, PGM2L1, PHB1, PHC2, PHF2, PHLDA1, PHRF1, PHYHIP, PHYKPL, PIGL, PIGV, PIK3CB, PIK3CD, PIK3R1, PIM1, PIP4K2A, PIP4K2C,
PIP5K1B, PISD, PITPNC1, PITPNM2, PITRM1, PKD1L2, PKD2L1, PKD2L2, PKHD1L1, PKLR, PLA2G10, PLA2G6, PLCB2, PLCG2, PLCL2, PLEKHA6, PLEKHG3, PLEKHH2, PLEKHO2, PLSCR3, PLVAP, PLXNC1, PNMA1, PNPLA1, PNPLA6,
PNPO, PNRC1, POFUT2, POLA2, POLD2, POLG2, POLR1F, POLR2A, POLR3H, POR, POU2F1, PPA1, PPA2, PPAN, PPCDC, PPEF2, PPFIA1, PPIA, PPID, PPIF, PPM1A, PPM1D, PPM1E, PPP1R13B, PPP1R15B,
PPP1R37, PPP1R9B, PPP2CB, PPP2R1A, PPP2R5A, PPP6C, PPP6R2, PRCP, PRDM1, PRDM14, PRDX6, PREP, PRIM2, PRKAA1, PRKAB1, PRKACA, PRKAR2B, PRKCA, PRKCE, PRKCQ, PRMT9, PROM2, PRP4K, PRPF18, PRRC2B,
PRXL2A, PRXL2B, PSEN1, PSMC3, PSMD5, PSMD9, PSME3, PSMG1, PSTPIP2, PTBP1, PTDSS2, PTGER3, PTGER4, PTGS1, PTK2B, PTMA, PTP4A3, PTPN14, PTPN2, PTPRE, PTPRJ, PTPRU, PUS1, PYROXD2, QPCTL,
QRSL1, R3HDM1, R3HDM4, RAB11A, RAB18, RAB22A, RAB27B, RAB35, RAB3IL1, RAB44, RAB4A, RABGEF1, RABGGTA, RAC2, RAD23A, RAD51B, RALGDS, RALY, RANBP2, RANBP3, RAP1B, RAP1GAP2, RAPGEF1, RAPGEF2, RASA2,
RB1CC1, RBFA, RBM38, RBM45, RCC2, RCSD1, RCVRN, RDM1, REC8, REEP3, REEP6, REG4, RELN, RELT, REPS2, RERE, REX1BD, RFC2, RFFL, RFTN1, RFWD3, RFX2, RGCC, RGS10, RGS12,
RGS6, RHAG, RHBDF2, RHD, RHEB, RHOF, RHOH, RICTOR, RIN3, RIOX2, RIPK4, RIPOR1, RLBP1, RMC1, RNASE1, RNASE6, RNASEL, RNF114, RNF139, RNF145, RNF180, RNF181, RNF19A, RNF216, RNF220,
RNF44, RNU11, RNU12, ROGDI, ROM1, ROPN1L, RP9, RPIA, RPL10A, RPL12, RPL3, RPL31, RPL32, RPN1, RPN2, RPRD1B, RPS19, RPS23, RPS5, RPS6KA5, RPS7, RPTOR, RRAGA, RREB1, RRP1,
RSPO4, RSU1, RTL9, RTN4R, RTN4RL1, RUMY1, RUNX1, RUSF1, RWDD3, RXRA, RXRG, SACK1D, SACK1G, SAMD4B, SAMD7, SAMSN1, SASH3, SAXO6, SBF1, SBNO2, SCAMP1, SCARB1, SCARF2, SCD, SCD5,
SCEL, SCGB1A1, SCHIP1, SCOC, SCRT1, SDCCAG8, SDS, SEC14L1, SEC14L3, SEC23IP, SECISBP2, SELENBP1, SEMA4B, SEMA4D, SEMA4F, SEPTIN12, SEPTIN5, SERBP1, SERPINB11, SERTAD1, SERTAD2, SESN1, SESN2, SETD5, SF3A1,
SF3B5, SFI1, SFPQ, SGCG, SGMS1, SGSM3, SH3BGRL3, SH3BP5L, SHANK3, SHARPIN, SHLD1, SHQ1, SIK2, SIPA1, SIPA1L1, SIVA1, SKP1, SLA, SLA2, SLAMF7, SLC12A2, SLC12A3, SLC12A4, SLC13A4, SLC14A1,
SLC15A1, SLC16A10, SLC16A13, SLC16A14, SLC1A3, SLC22A23, SLC22A6, SLC23A3, SLC24A1, SLC25A18, SLC27A3, SLC2A1, SLC2A3, SLC30A10, SLC34A3, SLC35E2B, SLC35E3, SLC38A10, SLC38A5, SLC38A8, SLC39A8, SLC40A1, SLC43A3, SLC44A5, SLC45A3,
SLC45A4, SLC46A2, SLC48A1, SLC4A1, SLC60A1, SLC66A2, SLC6A9, SLC7A11, SLC7A5, SLC9A1, SLFN13, SLFN5, SLX4, SMAD3, SMAD7, SMAP1, SMAP2, SMARCC1, SMC2, SMC3, SMG8, SMIM3, SMNDC1, SMOX, SMPD1,
SMYD2, SNHG10, SNHG3, SNRK, SNTG1, SNX14, SNX15, SNX22, SNX31, SNX32, SOCS1, SOD1, SOD2, SOX6, SPACA3, SPAG1, SPATC1, SPHK1, SPIRE1, SPN, SPOCK1, SPOUT1, SPPL3, SPRED2, SPRY1,
SPTA1, SPTB, SPTBN1, SPTY2D1, SPZ1, SREBF2, SRM, SRP54, SRPK2, SRRM1, SRSF2, SRSF3, SSBP3, SSR1, ST3GAL1, ST3GAL4, ST3GAL5, ST3GAL6, ST6GALNAC3, ST6GALNAC5, STAG1, STAG3, STARD10, STARD3NL, STC2,
STEAP3, STK24, STK25, STK38L, STK39, STMN1, STPG1, STRADB, STRN3, STX4, SUPT3H, SUPT4H1, SUSD2, SUSD3, SYK, SYNGR1, SYNGR2, SYNJ2, SYT13, TAC1, TAC4, TACC1, TACC2, TACC3, TACO1,
TAGLN2, TALDO1, TAOK3, TAP2, TAPT1, TARBP2, TASOR, TATDN2, TBC1D10A, TBC1D15, TBC1D24, TBC1D2B, TBC1D31, TBC1D7, TBC1D9, TBCC, TBCEL, TBCK, TBL3, TBX19, TBXAS1, TCAIM, TCF25, TCP11L2, TEDC2,
TENT5C, TEPSIN, TES, TESPA1, TET2, TFAP2C, TFDP2, TFR2, TFRC, TGFA, TGFB1, TGFBR2, TGFBR3, TGIF1, THRAP3, THSD4, TIFA, TIGD3, TK1, TLCD2, TLCD5, TM2D1, TM7SF3, TMC6, TMCC2,
TMCC3, TMCO5A, TMED1, TMEM107, TMEM120B, TMEM131L, TMEM14C, TMEM150A, TMEM154, TMEM161B, TMEM164, TMEM167B, TMEM179B, TMEM186, TMEM204, TMEM205, TMEM260, TMEM278, TMEM40, TMEM53, TMOD1, TMOD3, TMPO, TNFAIP2, TNFAIP8,
TNFSF12-TNFSF13, TNN, TNNI3, TNP1, TNRC6B, TNS3, TOB1, TOM1, TOM1L1, TOMM20, TOMM7, TOP3A, TOP3B, TOX2, TPM1, TPP2, TPRA1, TPRKB, TRAF4, TRAF5, TRAK2, TREML2, TREML4, TRH, TRIB2,
TRIB3, TRIM2, TRIM25, TRIM44, TRIM55, TRIM56, TRIM58, TRIM7, TRIM8, TRIO, TRPV2, TRRAP, TSC2, TSC22D1, TSC22D3, TSPAN15, TSPAN32, TSPOAP1, TSPYL3, TTC39A, TTLL12, TTYH3, TUBB2A, TUBB3, TUBB4B,
TUBD1, TUBGCP2, TUFT1, TULP4, TUSC3, TWF2, TXN2, TXNDC11, TXNDC2, TXNIP, TXNL1, TXNL4A, TXNRD1, U2AF2, UBA7, UBAC1, UBASH3A, UBASH3B, UBB, UBC, UBE2D3, UBE2F, UBE2G2, UBE2H, UBE2L6,
UBE2V1, UBE3A, UBLCP1, UBOX5, UBP1, UBXN11, UCK2, UCKL1, UGCG, UGT1A1, UHRF2, UMPS, UNC119, UNC13D, UNC50, UNK, UNKL, UPP1, UROD, UROS, USE1, USP10, USP12, USP14, USP15,
USP20, USP32, USP45, USP9X, UTP3, UTP6, UTRN, VAMP2, VAT1, VCAN, VCF1, VCPKMT, VDAC2, VEGFA, VEPH1, VIL1, VOPP1, VPS13C, VPS13D, VPS18, VPS37B, VPS8, VRK1, VSX2, VWA5B2,
WASF2, WASL, WBP2, WBP4, WDR26, WDR27, WDR4, WDR76, WIPI1, WNT3, WWOX, XKR8, XPNPEP1, YBEY, YBX3, YLPM1, YRDC, YWHAH, ZBTB1, ZBTB12, ZBTB16, ZBTB7A, ZBTB7B, ZBTB9, ZC3H10,
ZC3H3, ZC3H4, ZC3HAV1, ZCCHC17, ZCCHC7, ZDHHC14, ZDHHC18, ZDHHC19, ZEB2, ZER1, ZFAND2A, ZFAND4, ZFAND5, ZFAND6, ZFHX3, ZFP1, ZFP36, ZFP36L1, ZFP36L2, ZFPM1, ZFYVE1, ZKSCAN3, ZMAT2, ZMIZ1, ZNF217,
ZNF385B, ZNF467, ZNF516, ZNF608, ZNF609, ZNF644, ZNF652, ZNF687, ZNF692, ZNF704, ZNF710, ZNF750, ZNF831, ZNF91, ZNFX1, ZRSR2P1, ZSWIM6

Study: PMID:20566737
